Phenotype: Plantar crease between first and second toes
Species: Homo sapiens
Database: Human Phenotype Ontology gene annotations
Description: The presence of unusually deep creases (ridges/wrinkles) on the skin of sole of foot located between the first and second toe.
Identifier: HP:0008107
Parent terms: is a Deep plantar creases

Genes with this phenotype in their diseases (2):
- CREBBP (CREB binding lysine acetyltransferase): Rubinstein-Taybi syndrome due to CREBBP mutations (OMIM:180849)
- EP300 (EP300 lysine acetyltransferase): Rubinstein-Taybi syndrome due to CREBBP mutations (OMIM:180849)
